GO term: protein localization to chloroplast starch grain
Species: Arabidopsis thaliana
Database: Gene Ontology annotations
Description: A process in which a protein is transported to, or maintained in, a location within a chloroplast starch grain.
Identifier: GO:1904160
Synonyms: protein localisation in chloroplast starch grain; protein localisation to chloroplast starch grain; protein localization in chloroplast starch grain
Parent terms: is a protein localization to chloroplast
Aspect: biological process
Evidence codes: IGI genetic interaction

Genes annotated directly (1):
- AT5G39790 (PROTEIN TARGETING TO STARCH (PTST)): involved in, IGI with GBSS1 PMID:31694903
